TG(20:3n6/16:1(9Z)/20:5(5Z,8Z,11Z,14Z,17Z))
Homo sapiens, Harmonizome dataset HMDB Metabolites of Enzymes

Link: http://www.hmdb.ca/metabolites/HMDB53757
Set type: metabolite
Association: protein-metabolite associations by manual literature curation
Measurement: association by literature curation

Genes (34):
PLB1, MOGAT2, LPL, P4HB, PNPLA4, CD36, PNPLA3, APOA4, MOGAT3, LIPG, APOE, CPT1A, LIPF, MGLL, LIPA, SLC27A1, APOB, CETP, DGAT1, MTTP, CPT2, APOA5, DGAT2, CPT1B, CEL,
LIPC, PNLIPRP2, MOGAT1, CES1, APOA1, LIPE, APOC3, PNLIPRP1, PNLIP
